TCF7L2 (transcription factor 7 like 2)
Homo sapiens, ChEA3, GTEx co-expression library

Content: the 300 genes whose expression follows the factor's most closely across GTEx samples

Co-expressed genes (300):
EPS8, SNX9, RNASE4, EBF1, PRKAA1, TBC1D2B, PDGFRB, TCF7L1, CRTAP, LEPROT, SERPING1, ECM2, HNMT, LINC02202, PAWR, RBMS3, LRP5, SNX33, CYBRD1, MYO1C, ATL3, CAVIN1, MAML2, SOX13, SLIT3,
JAG1, EVC2, RSU1, GNG12, PARD3B, MLST8, CCDC50, ITGB5, YAP1, ACTN4, TIMP2, PLSCR4, PCSK5, FBXL3, AOC3, RNF217, CALHM2, TGFBR3, NBEAL1, ATF7, RAI2, MAN1A1, SH3D19, RAP1B, SETMAR,
NACC1, MYO1D, EHD2, ARHGAP1, KCTD10, PXDC1, EIPR1, ADAMTS10, SESTD1, LDLRAD2, NF2, TINAGL1, PKM, CYB5R3, NOTCH3, PICALM, POGLUT3, PEAR1, C1S, CD151, ADAMTS9-AS2, DDAH2, SP3, HRCT1, NAP1L4,
PFDN6, COL18A1, LHFPL6, SNX7, TNS2, MAP7D3, CMC2, MRPL28, ERG, PTPRG, ANGPT4, ATP11C, ISLR, UBE2O, ITIH5, NAALADL2, HSPG2, THOP1, PLS3, PAFAH1B3, APOO, KPTN, SNU13, ADH1B, COL14A1,
ARNT, SPATA2, WTIP, TBX18, GSN, MCAM, TTC28, UTRN, ROGDI, SLC25A24, DNAJC7, HGSNAT, TRIM4, DENND4C, SLC66A3, LIMA1, IPO13, ESYT1, VGLL4, ARFIP1, MYH9, ACVR1, AOC4P, UBE2M, MED13L,
MARVELD1, NPHP3, CRIM1, CDK16, COL4A2, PTGER3, FKBP9, MOCS1, RERG, C1QTNF7, ROCK1, MXRA8, ACTA2-AS1, SUGP1, FBXO45, BTRC, MAN2B2, CD99, SLC4A1AP, LETR1, NFIB, SETBP1, FGF13-AS1, OSBPL5, TXNL4A,
ZFP36L2, PKD2, ATP6V1D, CPED1, AGTR1, BNIP2, PML, TGFBR2, ARPC5L, FARSA, PCDHB7, ACKR3, CHSY3, UGGT2, NT5M, JAK2, TMEM43, CD276, ADIRF, EVI5L, NAGLU, AGPAT3, CINP, CTSO, UBE2Q2P1,
LAGE3, CCN5, RRAS, PTGES2, PLXDC2, ESYT2, SNTB2, TSPAN4, COL4A1, ECE1, ERAL1, PGP, RABL6, ROCK2, FMOD, TMEM135, SYDE1, PPP1R3F, OTUB1, ZNF671, ADAMTS5, CRTC3, SNRNP25, AXL, NPR1,
LCMT1, ZFHX3, PIK3CA, PPARG, FBLIM1, TPI1, BLOC1S2, TUSC2, DESI1, GPC6, PRKCZ, ARHGAP29, NR2F2-AS1, OLA1, ZC3H8, DCUN1D3, ZNF772, AMIGO2, YWHAE, SNHG33, LAMC1-AS1, TMEM109, SPSB1, PTGIS, PLPP1,
TBC1D31, CAV2, KIF1B, DNAJC5, SMURF1, COL4A2-AS1, UBL7, SWAP70, GSK3A, NET1, PDGFC, OLFML2B, RNF8, TMEM200B, ATP6V1F, AMOTL2, C1QTNF5, SMARCE1, GJA4, SAV1, FERMT2, LGALS3, RPUSD3, SMAD5, PRSS23,
PODN, FGD5, PXDN, MIER1, KLF6, TEX41, ZBTB8A, FTX, UQCC2, FCGRT, CD302, PPME1, DIAPH2, SEC61A2, SCARF2, FBXL12, APBB2, LHFPL2, PRELID2, PRRX1, TLN1, LSM14B, REM1, RASL11A, CALHM5,
PTTG1IP, ANTXR1, NTF3, LRIG3, MMP14, NR2F2, POLR2I, CCDC14, CCDC3, SLC35A3, RYK, RAMP2-AS1, PTPN12, DENND6A, FNDC3B, MYLIP, C1R, MICA, MRPL57, CNTLN, ATP5IF1, ESD, NID1, CAMSAP1, GPI
